# branching involved in prostate gland morphogenesis

Organism: Bos taurus
Source: Gene Ontology annotations
Aspect: biological process
Evidence codes: ISS sequence or structural similarity

The process in which the branching structure of the prostate gland is generated and organized. A branch is a division or offshoot from a main stem.

Genes annotated directly (1):
- NKX3-1 (NK3 homeobox 1): involved in, ISS

Identifier: GO:0060442
Synonyms: prostate gland branching morphogenesis
Parent terms: is a prostate gland epithelium morphogenesis; is a morphogenesis of a branching epithelium
